# positive regulation of collateral sprouting

Organism: Mus musculus
Source: Gene Ontology annotations
Aspect: biological process
Evidence codes: IDA direct assay; IEA electronic annotation; IGI genetic interaction; IMP mutant phenotype; ISO sequence orthology; ISS sequence or structural similarity

Any process that activates or increases the frequency, rate or extent of collateral sprouting.

Genes annotated directly (10):
- Bcl11a (BCL11 transcription factor A): involved in, ISO
- Bdnf (brain derived neurotrophic factor): acts upstream of or within, IDA (occurs in retinal ganglion cell) PMID:24573299; IMP (occurs in retinal ganglion cell) PMID:24573299 | involved in, IEA; ISO
- Crabp2 (cellular retinoic acid binding protein II): acts upstream of or within, IDA PMID:18052984
- Dcx (doublecortin): involved in, ISO
- Efna5 (ephrin A5): involved in, IMP (has input UniProtKB:Q91987; occurs in retinal cell) PMID:19036963
- Ist1 (IST1 factor associated with ESCRT-III): acts upstream of or within, IGI with Spart (positively regulates collateral sprouting) PMID:22619377
- Lpar3 (lysophosphatidic acid receptor 3): acts upstream of or within, IMP (positively regulates collateral sprouting) PMID:22465231
- Ngf (nerve growth factor): acts upstream of or within, IDA PMID:18052984
- Rnd2 (Rho family GTPase 2): acts upstream of or within, IMP (positively regulates collateral sprouting) PMID:22465231
- Sema4d (sema domain, immunoglobulin domain (Ig), transmembrane domain (TM) and short cytoplasmic domain, (semaphorin) 4D): involved in, ISS; IEA; ISO

Further genes annotated to more specific terms (4):
- Rtn4 (reticulon 4)
- Wnt3 (WNT family member 3)
- Lrp1 (low density lipoprotein receptor-related protein 1)
- Wnt3a (WNT family member 3A)

Identifier: GO:0048672
Synonyms: up regulation of collateral sprouting; up-regulation of collateral sprouting; upregulation of collateral sprouting
Parent terms: is a positive regulation of cell growth; is a positive regulation of developmental growth; is a regulation of collateral sprouting; is a positive regulation of axonogenesis
Regulates: positively regulates collateral sprouting
Child terms with annotated genes: positive regulation of collateral sprouting of injured axon (2); positive regulation of collateral sprouting in absence of injury (2)
